Organism: Homo sapiens
Source: Harmonizome dataset DisGeNET Gene-Phenotype Associations
Set type: phenotype
Association: gene-phenotype associations curated from genetic association studies
Measurement: genetic association by data aggregation from genome-wide association and other genetic association studies

Genes (137):
- AGXT (alanine--glyoxylate aminotransferase)
- AKT1 (AKT serine/threonine kinase 1)
- ALPP (alkaline phosphatase, placental)
- AP2S1 (adaptor related protein complex 2 subunit sigma 1)
- ARL6IP1 (ARL6 interacting reticulophagy regulator 1)
- ARTN (artemin)
- ASRGL1 (asparaginase and isoaspartyl peptidase 1)
- ATP7B (ATPase copper transporting beta)
- ATRNL1 (attractin like 1)
- BCOR (BCL6 corepressor)
- BDNF (brain derived neurotrophic factor)
- BMP2 (bone morphogenetic protein 2)
- CA2 (carbonic anhydrase 2)
- CAVIN2 (caveolae associated protein 2)
- CBLIF (cobalamin binding intrinsic factor)
- CCL2 (C-C motif chemokine ligand 2)
- CCL27 (C-C motif chemokine ligand 27)
- CCN2 (cellular communication network factor 2)
- CCND1 (cyclin D1)
- CD6 (CD6 molecule)
- CDC73 (cell division cycle 73)
- CLCN5 (Cl-/H+ antiporter 5)
- CLCN7 (Cl-/H+ antiporter 7)
- CREB1 (cAMP responsive element binding protein 1)
- CSF3 (colony stimulating factor 3)
- CTSK (cathepsin K)
- CUX1 (cut like homeobox 1)
- CXCL11 (C-X-C motif chemokine ligand 11)
- CXCL8 (C-X-C motif chemokine ligand 8)
- CXCR4 (C-X-C motif chemokine receptor 4)
- CYP19A1 (cytochrome P450 family 19 subfamily A member 1)
- CYP27B1 (cytochrome P450 family 27 subfamily B member 1)
- CYP2R1 (cytochrome P450 family 2 subfamily R member 1)
- DKK1 (dickkopf Wnt signaling pathway inhibitor 1)
- DLG3 (discs large MAGUK scaffold protein 3)
- DMP1 (dentin matrix acidic phosphoprotein 1)
- EDN1 (endothelin 1)
- ENPP1 (ectonucleotide pyrophosphatase/phosphodiesterase 1)
- EXT1 (exostosin glycosyltransferase 1)
- EXT2 (exostosin glycosyltransferase 2)
- FGF23 (fibroblast growth factor 23)
- FGFR1 (fibroblast growth factor receptor 1)
- FIP1L1 (factor interacting with PAPOLA and CPSF1)
- FOXE1 (forkhead box E1)
- GBA1 (glucosylceramidase beta 1)
- GDNF (glial cell derived neurotrophic factor)
- GLS (glutaminase)
- GNAS (GNAS complex locus)
- HABP2 (hyaluronan binding protein 2)
- HCLS1 (hematopoietic cell-specific Lyn substrate 1)
- HEPH (hephaestin)
- HPGD (15-hydroxyprostaglandin dehydrogenase)
- IDH1 (isocitrate dehydrogenase (NADP(+)) 1)
- IDH2 (isocitrate dehydrogenase (NADP(+)) 2)
- IGFBP3 (insulin like growth factor binding protein 3)
- IL1A (interleukin 1 alpha)
- IL1B (interleukin 1 beta)
- IL2RB (interleukin 2 receptor subunit beta)
- IRF2BP2 (interferon regulatory factor 2 binding protein 2)
- IRS1 (insulin receptor substrate 1)
- JAK2 (Janus kinase 2)
- KHSRP (KH-type splicing regulatory protein)
- KIF1B (kinesin family member 1B)
- KLK3 (kallikrein related peptidase 3)
- LEMD3 (LEM domain containing 3)
- LGMN (legumain)
- LPIN2 (lipin 2)
- MEF2C (myocyte enhancer factor 2C)
- MINPP1 (multiple inositol-polyphosphate phosphatase 1)
- MTOR (mechanistic target of rapamycin kinase)
- NABP1 (nucleic acid binding protein 1)
- NAT10 (N-acetyltransferase 10)
- NGF (nerve growth factor)
- NLRP3 (NLR family pyrin domain containing 3)
- NOL3 (nucleolar protein 3)
- NOTCH2 (notch receptor 2)
- NPM1 (nucleophosmin 1)
- NPY (neuropeptide Y)
- NRTN (neurturin)
- NUMA1 (nuclear mitotic apparatus protein 1)
- OPRL1 (opioid related nociceptin receptor 1)
- P2RX3 (purinergic receptor P2X 3)
- P2RX4 (purinergic receptor P2X 4)
- P2RX7 (purinergic receptor P2X 7)
- PDLIM3 (PDZ and LIM domain 3)
- PHEX (phosphate regulating endopeptidase X-linked)
- PIEZO2 (piezo type mechanosensitive ion channel component 2)
- PLAU (plasminogen activator, urokinase)
- PML (PML nuclear body scaffold)
- PNOC (prepronociceptin)
- PRKAR1A (protein kinase cAMP-dependent type I regulatory subunit alpha)
- PSIP1 (PC4 and SRSF1 interacting protein 1)
- PSMB8 (proteasome 20S subunit beta 8)
- PTH (parathyroid hormone)
- PTH1R (parathyroid hormone 1 receptor)
- PTPN11 (protein tyrosine phosphatase non-receptor type 11)
- RARA (retinoic acid receptor alpha)
- S1PR1 (sphingosine-1-phosphate receptor 1)
- SCARB2 (scavenger receptor class B member 2)
- SERPINF2 (serpin family F member 2)
- SETD7 (SET domain containing 7, histone lysine methyltransferase)
- SIGLEC7 (sialic acid binding Ig like lectin 7)
- SLC16A3 (solute carrier family 16 member 3)
- SLC16A4 (solute carrier family 16 member 4)
- SLC17A5 (solute carrier family 17 member 5)
- SLC34A3 (solute carrier family 34 member 3)
- SLCO2A1 (solute carrier organic anion transporter family member 2A1)
- SLPI (secretory leukocyte peptidase inhibitor)
- SMUG1 (single-strand-selective monofunctional uracil-DNA glycosylase 1)
- SNX10 (sorting nexin 10)
- SQSTM1 (sequestosome 1)
- SSTR4 (somatostatin receptor 4)
- STAT3 (signal transducer and activator of transcription 3)
- STAT5B (signal transducer and activator of transcription 5B)
- TACR1 (tachykinin receptor 1)
- TBL1XR1 (TBL1X/Y related 1)
- TCF3 (transcription factor 3)
- TCIRG1 (T cell immune regulator 1, ATPase H+ transporting V0 subunit a3)
- TEK (TEK receptor tyrosine kinase)
- TET2 (tet methylcytosine dioxygenase 2)
- TGFB1 (transforming growth factor beta 1)
- TNF (tumor necrosis factor)
- TNFRSF11A (TNF receptor superfamily member 11a)
- TNFRSF1B (TNF receptor superfamily member 1B)
- TNFSF11 (TNF superfamily member 11)
- TREM2 (triggering receptor expressed on myeloid cells 2)
- TRPS1 (transcriptional repressor GATA binding 1)
- TRPV1 (transient receptor potential cation channel subfamily V member 1)
- TTR (transthyretin)
- TYROBP (transmembrane immune signaling adaptor TYROBP)
- VCP (valosin containing protein)
- VDR (vitamin D receptor)
- VSNL1 (visinin like 1)
- WNT1 (Wnt family member 1)
- WNT3A (Wnt family member 3A)
- ZBTB16 (zinc finger and BTB domain containing 16)
- ZNF687 (zinc finger protein 687)

Gene set: Bone Pain
An unpleasant sensation characterized by physical discomfort (such as pricking, throbbing, or aching) localized to bone. (Human Phenotype Ontology, HP_0002653)
Link: https://www.disgenet.org/browser/0/1/0/C0151825
